chemokine (C-C motif) ligand 21 signaling pathway
Gallus gallus, Gene Ontology annotations

The series of molecular signals initiated by the binding of the C-C chemokine CCL21 to its receptor on the surface of a target cell, and ending with the regulation of a downstream cellular process, e.g. transcription.

Identifier: GO:0038116
Synonyms: CCL21-mediated signaling pathway; chemokine (C-C motif) ligand 21 signalling pathway
Parent terms: is a chemokine-mediated signaling pathway
Aspect: biological process
Evidence codes: IEA electronic annotation

Genes annotated directly (1):
- WNK1 (WNK lysine deficient protein kinase 1): involved in, IEA
